# ZNF33A (zinc finger protein 33A)

Organism: Homo sapiens
Source: ChEA3 tissue library, brain
Content: genes co-expressed with the factor in samples of this tissue

Co-expressed genes (300):
RP11-662B19.1, INSR, TPRXL, DAZAP2, RAE1, XRCC2, TMEM161B, IQGAP3, SDCBPP2, CTDSPL2, MTND3P8, ARL11, TEX11, TMEM33, HP1BP3, CCDC169, HMGN1P24, MMP21, OR2A1, CTD-2313J17.3, EPPIN, ZNF875, ANKRD31, RO60, SRSF6,
PHIP, ZNF19, EFHC1, ADAM32, DPYSL2, PTEN, TP53INP1, MAP1B, OR7A5, NDST4, CNOT4, BNIP3L, INO80D, THOC2, BAZ2B, EYS, KRABD2, ZNF292, STON2, THUMPD1, FAM117B, ANKRD36BP2, CEP170, STMN1, FCN1,
OR55B1P, VCAN, LDHAL6CP, VPS13B, KB-288A10.17, HECTD1, HES2, ORC4, SLC39A9, PATE4, N4BP2L2, RAD51B, DCUN1D1, PRKY, CPN2, ALPK1, RP11-749H20.3, CSNK1A1, WSB1, CYCSP43, TMEM182, TMEM236, OR7A3P, OR2W5, ARF6,
DYNAP, SHC4, PAFAH1B2, EIF4E, LILRA2, FYB1, ZNF630, ZNF286A, KIDINS220, FSIP2, CHD9, GADL1, DHTKD1, MMS22L, RIMKLB, PPIP5K2, BAG4, KCNE4, CYSLTR1, JAK1, LCLAT1, RP11-562I5.2, C9orf72, ZNF638, TBL1XR1,
CTD-2230M5.3, UBR5, HS6ST2, LCP2, SCGB2B2, RND3, GLCCI1, CTD-2666L21.1, ZNF451, RIF1, RPAP2, PCDHA4, MTF2, IBTK, ARID4A, TEX35, SSBP2, PPP1CB, CFAP107, MORF4L1, KMT2E, DDX3Y, C6orf62, CCT2, ASTN2,
TCF4, ANKRD17, ANKRD55, HTN3, TMEM41B, FRK, CDC42BPA, HTN1, TRA2A, NREP, RP11-153M7.3, ACSM2A, ZMYM2, TECRL, TRAPPC3L, TAF2, HTRA4, CFAP69, NUDT3, ADNP, ZNF585A, MYLK3, HSPE1-MOB4, KLHL28, CH507-216K13.1,
RP11-1281K21.3, CALM2, GOLT1B, ARID1B, AC072061.2, ATF2, ODF2L, MLLT3, CXADR, WFDC11, TCAF2, SHPRH, POTEM, ZNF518B, UNC5D, MAP3K13, ZSCAN30, AC098826.5, OR7D2, TIGD1, SLC17A4, MLLT11, AKR1B15, PTBP2, STRN3,
PARP15, OSER1, ANKRD36C, ZNF791, CCDC88A, PNISR, CYP2C9, LCOR, RP5-1000K24.2, ARRDC3, RDH16, RP11-403F21.4, SBNO1, ZDHHC13, PPP2R5E, NFIA, RP11-757O6.7, CACUL1, ASB4, MRPL42, PAPOLA, RFX3, YWHAZ, ATP6V0D2, SMARCAD1,
TMEM212, RRH, PMS1, HLTF, BCL11A, PUS7L, CTD-2554C21.2, BTN3A1, DCX, ETNK1, DCUN1D4, SEC22B, REV1, POTEC, ARID2, UBR2, BCLAF1, TMEM167A, RUNX1T1, DNAJA1, ATRX, BLOC1S6, PPP1R12A, KLHL9, MCOLN3,
FBXL20, TCERG1, GALNTL5, TUBA1A, CORIN, ASCC1, COX6CP12, DPY19L2, FNBP1L, AP002414.1, DDX5, FAM76A, ACSM2B, CLK1, DNAJC10, REV3L, NSD3, MAPDA, SNX29P2, NAA25, FCF1P2, IQCF3, AEBP2, NDUFB1P2, POGZ,
CNTNAP3P5, SPATA6L, ANKRD10, ANKRD20A19P, OGT, TTC3, PDS5B, SYNE2, CSPG4P12, CCDC82, PAN3, FAM241A, THAP12P9, NBEAL1, WTAP, MARCHF6, AMN1, RP11-568K15.1, ZNF528, SLFN12L, PCMTD1, BMS1P4, AGO3, WDPCP, UBE2G1,
ZNF22, XRN1, CALHM4, FGD4, RP11-102M11.1, FYB2, ABCA9, KIR3DX1, FOXG1, SULT1C5P, PPP6R3, ASAH2B, PCM1, ZNF785, RESF1, SUCLG2P4, NUDT16L2P, NAV3, TRPM7, CNOT9, SRSF3, POLK, HECA, SKIL, KYNU
